PSMA1 (Homo sapiens): relations recorded in MSigDB transcription factor motif sets

PSMA1 has its expression controlled by CBFA2T2; CBFA2T3; CEBPA; CEBPG; FOXA1; GATA1; GATA6; JUN; MAFG; MYB; NFE2; NFE2L1; POU3F2; PRRX2; RUNX1; SP1; STAT5A; STAT6; ZEB1.